Organism: Mus musculus
Source: Enrichr library MGI Mammalian Phenotype Level 4 2024
Set type: genes associated with a phenotype
Resource: http://www.informatics.jax.org/

Genes (224):
Acan, Actg1, Adgrv1, Alg10, Alms1, Ap1g1, Ap3b2, Ap3d1, Apoe, Aqp4, Arsa, Arsb, Asic3, Aspa, Atoh1, Atp2b2, Atp6v0a4, Atp6v1b1, Atp8a2, Atp8b1, Baiap2l2, Barhl1, Bmp4, Cachd1, Cacna1d,
Cacng2, Casp3, Cdc14a, Cdh23, Cdkn1b, Cdkn2d, Ceacam16, Celsr1, Cep78, Chd7, Chrna9, Cib2, Cldn11, Cldn12, Cldn14, Cldn9, Clec16a, Clic5, Clrn1, Cobl, Coch, Col11a2, Col4a3, Col4a4, Col9a1,
Coro1c, Cplx1, Cs, Ctsd, Cys1, Dlx1, Dmd, Dnm1, Duox2, Ednra, Elmod1, Elmod3, Enpp1, Eps8l2, Epyc, Ercc1, Ercc6, Ercc8, Espn, Espnl, Esrrg, Eya1, Eya2, Fas, Fbxo2,
Fgf20, Fgf3, Fgfr1, Fgfr3, Foxn1, Fscn2, Fzd4, Gabra5, Gabrb2, Gabrb3, Gas2, Gata3, Gfi1, Gipc3, Gjb6, Gjc3, Golga1, Gpsm2, Gpx1, Grid1, Grid2, Grxcr1, Grxcr2, Hcn2, Hoxb2,
Hpn, Hyal2, Ids, Idua, Ift56, Igf1, Il17rd, Ildr1, Irs1, Isl1, Kcna10, Kcne1, Kcnj10, Kcnq1, Kcnq4, Kif1a, Kit, Klhl18, Lama2, Lhfpl2, Lhfpl5, Tbx1, Lmna, Lmx1a, Lrig1,
Lrp2, Map3k1, Marveld2, Mcoln3, Mctp1, Mif, Mitf, Mmp14, Msrb3, Psap, Myh9, Myo15a, Myo6, Myo7a, Naglu, Ndp, Ngfr, Nisch, Nog, Notch3, Npr3, Nptn, Nr2f1, Ocm, Opa1,
Osbpl2, Otof, Otog, P2rx2, Pax8, Pcdh15, Phex, Pls1, Polg, Pou3f4, Pou4f3, Ppip5k2, Mbp, Prkra, Pmp22, Rdx, Rere, Rest, Rgn, Ror1, Rpl38, S1pr2, Sall1, Scn8a, Scube3,
Sh3pxd2b, Six1, Slc12a2, Slc12a7, Slc17a8, Slc19a2, Slc1a3, Slc25a13, Slc26a4, Slc26a5, Slc44a2, Slc4a7, Slc7a14, Slc7a8, Slitrk6, Smpx, Sobp, Sod1, Spry2, Sptbn4, Srrm4, Sun1, Syne4, Synj2, Tbl1xr1,
Tecta, Tgif1, Thrb, Tmc1, Tmem43, Tmem63b, Tmprss3, Tmtc4, Tnfrsf11b, Tpo, Tprn, Trpv4, Tshr, Tub, Ucn, Ush1c, Ush1g, Usp53, Wbp2, Wdr45, Wfs1, Whrn, Zeb1, Zfp24

Gene set: Increased Or Absent Threshold For Auditory Brainstem Response MP:0011967
